Graves disease
Homo sapiens, Human Phenotype Ontology gene annotations

An autoimmune disease where the thyroid is overactive, producing an excessive amount of thyroid hormones (a serious metabolic imbalance known as hyperthyroidism and thyrotoxicosis). This is caused by autoantibodies to the TSH-receptor (TSHR-Ab) that activate that TSH-receptor (TSHR), thereby stimulating thyroid hormone synthesis and secretion, and thyroid growth (causing a diffusely enlarged goiter). The resulting state of hyperthyroidism can cause a dramatic constellation of neuropsychological and physical signs and symptoms, which can severely compromise the patients.

Identifier: HP:0100647
Synonyms: Morbus Basedow
Parent terms: is a Thyrotoxicosis with diffuse goiter

Genes with this phenotype in their diseases (6):
- AIRE (autoimmune regulator): autoimmune polyendocrine syndrome type 1 (OMIM:240300, 3/19)
- CACNA1S (calcium voltage-gated channel subunit alpha1 S): Thyrotoxic periodic paralysis (ORPHA:79102, very frequent)
- CLCNKB (chloride voltage-gated channel Kb): Gitelman syndrome (ORPHA:358, very rare)
- GABRA3 (gamma-aminobutyric acid type A receptor subunit alpha3): Thyrotoxic periodic paralysis (ORPHA:79102, very frequent)
- KCNJ18 (potassium inwardly rectifying channel subfamily J member 18): Thyrotoxic periodic paralysis (ORPHA:79102, very frequent)
- SLC12A3 (solute carrier family 12 member 3): Gitelman syndrome (ORPHA:358, very rare)
